Organism: Homo sapiens
Source: Harmonizome dataset DISEASES Experimental Gene-Disease Association Evidence Scores 2025
Set type: disease
Association: gene-disease associations by integrating evidence from experimental studies
Measurement: genetic association by data aggregation from genome-wide association and other genetic association studies

Genes (2175):
POU5F1B, DDX52, HNF1B, KLK2, KLK3, KLK4, KLK5, KLK15, KLK1, GPR32, ACP4, TPCN2, SLC22A2, CHRNA5, CHRNA3, CHRNB4, MYEOV, PSMA4, HYKK, TERT, EXOC2, IRF4, SLC25A37, NKX3-1, IREB2,
CLPTM1L, SLC6A19, SLC6A18, IRX4, NDUFS6, MRPL36, FOXE1, KRT8, KRT18, SIPA1L3, KRT79, KRT78, NKX2-6, SKIL, TGM3, XPA, PPP1R14A, KCNK6, RCC2, PADI4, PADI6, SPINT2, YIF1B, C19orf33, EHBP1,
DPF1, CATSPERG, ITGA6, TET2, MAT2A, SPIRE2, TMEM150A, USP39, TGM6, DBNDD1, DEF8, VAMP5, VAMP8, TUBB3, GGCX, DRC4, MC1R, TCF25, C2orf68, RNF181, DNAJB8, TAX1BP1, EEFSEC, CASP8, JAZF1,
CASP10, FLACC1, GPRC6A, RFX6, LIME1, THADA, ZGPAT, ZBTB46, SLC2A4RG, EIF4B, NUDT11, EZHIP, RUVBL1, PRKCI, RTEL1, TNFRSF6B, SLC6A3, STMN3, CLDN11, TRAK2, HDLBP, DNAH2, PPP1R7, PASK, ANO7,
TP63, TPRG1, TH, ARFRP1, TRAPPC1, IGF2, CNTROB, TSPAN32, INS-IGF2, TMEM88, ASCL2, CHD3, INS, KDM6B, KCNAB3, NAA38, CYB5D1, C11orf21, SEPTIN2, RNF227, ZNF652, HLA-DQA1, CENPVL3, MTX1, KRTCAP2,
DPM3, PKLR, CLK2, TRIM46, EFNA1, PDLIM5, MUC1, SLC50A1, HCN3, SCAMP3, THBS3, FOXP4, MDFI, STRADB, ARHGEF10L, OTX1, SLC22A3, PYGO2, LMTK2, PBXIP1, BHLHA15, TECPR1, BRI3, KLK6, LYPD2,
SLURP1, THEM6, PSCA, LYNX1, LY6K, JRK, ARC, SLURP2, WDPCP, RGS22, DMRTA1, PMVK, PRLH, CDKN2B, RAB17, MLPH, CDKN2A, PIK3C2B, MDM4, FDPS, HLA-DQB2, HLA-DQA2, BCL2L11, ACOXL, RASSF6,
SIDT1, TTC33, RPL37, PRKAA1, PTGER4, SPICE1, USF3, CKS1B, ZBTB7B, FERMT2, LENEP, DDHD1, DCST2, DCST1, GNPNAT1, SHC1, PRDM7, FLAD1, MSMB, NCOA4, TIMM23, COL6A3, FOXP1, MX1, TMPRSS2,
ADAM15, EFNA4, EFNA3, ACAD10, ALDH2, AFM, ERICH4, EXOSC5, CEACAM21, B3GNT8, TMEM91, BCKDHA, DMAC2, PHOSPHO1, IGF2R, SLC22A1, RGS17, MTRF1L, KLF4, VTI1A, CHMP2B, XBP1, HSCB, CCDC117, CHEK2,
FBXO43, CARD6, SFTPB, HECTD4, AMACR, ADAMTS12, RXFP3, SLC45A2, C1QTNF3, SCUBE1, MCAT, TTLL12, TTLL1, BIK, TSPO, PACSIN2, SALL3, NOL10, FANCA, RPL7A, DUSP22, SURF1, SURF2, SURF4, SURF6,
MED22, OBP2B, BNC2, MAPKAPK5, N4BP2L2, PLCE1, NOC3L, GPR143, MPZL2, MPZL3, CD3E, SCN2B, SHROOM2, JAML, ADAMTS7, TIPARP, NRG1, VGLL3, TTC28, SESN1, ARMC2, DPM1, ADNP, BCAS4, MOCS3,
KCNG1, ATP2B1, TNS3, TUBA1C, TUBA1A, PRPH, TROAP, RAD51B, DNAJC22, C1QL4, SPATS2, GALNT9, FBRSL1, ARHGAP6, TBX1, GP1BB, GNB1L, SEPTIN5, RTL10, ZBTB10, ADH7, ADH6, ADH1C, ADH1B, ADH1A,
GATA2, N4BP2L1, TBC1D12, BRCA2, FRY, ZAR1L, TRIM8, ARL3, SUFU, SFXN2, WBP1L, HOXB13, PRAC2, PRAC1, HOXB7, TTLL6, SCN4B, VPS53, GLOD4, GEMIN4, NXN, MRM3, TLCD3A, SYT9, OLFML1,
PPFIBP2, CYB5R2, KLF5, PXYLP1, RALY, EIF2S2, ZBTB38, CTSS, HORMAD1, EPAS1, MMP7, MMP20, TMEM123, USE1, DDA1, ANKLE1, BABAM1, ABHD8, USHBP1, NR2F6, MYO9B, GTPBP3, OCEL1, USP28, PLVAP,
MRPL34, HTR3B, ANO8, ARHGAP27, PLEKHM1, SLC7A14, ROS1, DCBLD1, TAF1B, GRHL1, KLF11, TYR, NOX4, GRM5, LY6G6C, LY6G6D, SCGB1D1, CLIC1, APOM, SCGB2A1, INCENP, LY6G5C, LY6G5B, DDAH2, CSNK2B,
GPANK1, LY6G6F, ABHD16A, MSH5, C6orf47, MPIG6B, STK35, MPDU1, FXR2, KRT4, SHBG, TP53, WRAP53, CD68, SENP3, ATP1B2, SOX15, EIF4A1, SAT2, EFNB3, RAD23B, POU1F1, MTX2, HOXD8, HOXD9,
HOXD4, HOXD1, HOXD3, EVX2, HOXD12, HOXD13, HOXD10, HOXD11, HLA-DRB1, MORF4L1, CDCA7L, SKAP1, DNAH11, SP4, ATP9B, KRT6B, KRT6C, KRT6A, NAA25, KRT5, KRT75, KRT74, KRT71, KRT73, KRT72,
TRAFD1, GALK2, ZMIZ1, POU5F1, TCF19, MTERF4, SSPN, ZWILCH, LCTL, ITPR2, ZNF276, CHMP1A, SPG7, SPATA33, VPS9D1, CDK10, DPEP1, CPNE7, RPL13, SPATA2L, NR5A2, GMEB2, LPP, TEX11, SLC7A3,
SIX4, SIX1, MNAT1, RUNX1, GDI2, TASOR2, SMIM13, NEDD9, SENP6, MYO6, BACH2, CYP2A7, CYP2A6, EGLN2, SNRPA, RAB4B, MIA, DRC7, ADGRG1, ADGRG5, ADGRG3, RGS6, DPF3, STYX, LDAH,
AR, GDF7, HS1BP3, LRRN2, RIPK4, HDDC2, NCOA7, HEY2, BRAP, GLDN, CYP19A1, SUGCT, UHRF1, TICAM1, FEM1A, ARRDC5, PLIN3, PPP1R15B, RAB3C, PDE4D, OCA2, HERC2, KIF1B, PGD, HEATR3,
CNEP1R1, TENT4B, DAGLA, TMEM258, FEN1, RAB3IL1, FADS1, FADS3, FADS2, MYRF, HEMGN, TRMO, HAUS8, COL23A1, CPAMD8, MZB1, DNAJC18, UBE2D2, SLC23A1, PROB1, ECSCR, SPATA24, STING1, SMIM33, ASH1L,
MSTO1, FGFR2, C11orf65, VWA7, HSPA1B, HSPA1A, HSPA1L, FMN1, LSM2, VARS1, HLA-DRB5, SEC14L5, RPS27, DENND4B, PPL, GATAD2B, SLC39A1, NUP210L, RAB13, JTB, CRTC2, CREB3L4, UBN1, CFLAR, CTBP2,
ZRANB1, FOXP2, LRFN2, UNC5CL, ANKRD11, ZNF778, CLK4, DLEU7, GOPC, BTNL2, HLA-DRA, TSBP1, SLC25A21, HAUS6, PLIN2, SAXO1, RRAGA, SYNRG, NPTXR, SUN2, FAM227A, TOMM22, GTPBP1, CBY1, JOSD1,
DNAL4, DFFA, PEX14, CORT, JADE2, CENPS, WDR11, SACK1F, TNRC6B, EMSY, EXPH5, POGLUT3, GBGT1, TPD52, NUCKS1, RAB29, PM20D1, SLC41A1, CTLA4, FGF10, ICOS, GUCY2D, PRRX2, TOR1A, TOR1B,
PTGES, USP20, FNBP1, TMPRSS4, C9orf78, RNF39, NCBP1, PPP1R11, APEH, RNF123, MST1, BSN, RNASET2, ASB13, WASL-DT, PDX1, URAD, CDX2, COX6C, GOLPH3L, ENSA, FAM111B, FAM111A, MPEG1, DTX4,
GLYATL1B, COPS2, SECISBP2L, RAD51, RPUSD2, KNL1, CCDC32, CPVL, CHN2, PTPN11, RPL6, HELZ2, PTK6, SRMS, FNDC11, NCOA6, TP53INP2, EPB41L1, AAR2, ATP6V1C2, SYNE2, ESR2, SPANXN5, XAGE5, XAGE3,
FAM156B, FAM156A, SSX2B, GPR19, CDKN1B, COX11, CREBL2, HLF, DDX47, STXBP4, APOLD1, CCDC102A, SPDL1, DOCK2, EIF4E3, ZNRF3, TCF7L2, HTR3A, BCAS1, AFP, ALB, NLGN3, NONO, MED12, GJB1,
ZMYM3, EEF1A2, PPDPF, LRRC31, LRRC34, MYNN, LRRIQ4, ACTRT3, FARP2, STK25, GPR68, PARD6B, CCDC88C, DGLUCY, RIPOR3, PPIF, ZFAND4, ALOX5, MARCHF8, GNS, RASSF3, SNRPC, RBBP8NL, RPS21, ZSCAN12,
ZKSCAN3, CABLES2, GATA5, LAMA5, SHROOM3, ZSCAN31, ASTN2, TRIM32, OPHN1, B3GAT1, GLB1L2, GLB1L3, ST6GAL1, RPL39L, SLC37A2, TMEM218, PKNOX2, ACSS2, LARP4B, DIP2C, BACH1, TBPL1, SLC2A12, BRIP1, C6orf15,
NACA2, PSORS1C1, PSORS1C2, INTS2, MUC22, CCHCR1, CFB, EHMT2, DXO, WHR1, NELFE, SLC44A4, NEU1, ZBTB12, C2, ZBTB20, MTMR3, RSPO2, RALB, INHBB, KLHL17, PLEKHN1, AGRN, NOC2L, PERM1,
HES4, ISG15, SAMD11, ABCB5, SP8, NKX2-8, TNFSF13, TNFSF12, PAX9, RAD52, WNK1, NR1D2, NKIRAS1, RPL15, UBE2E1, ZW10, CLDN25, PHC3, BPTF, MX2, C17orf58, RASA2, SACK1C, UQCC1, CTSK,
SNAPC5, RPL4, MAP2K1, TAB3, ARNT, FTHL17, GVQW3, UTP6, COPRS, CHMP4B, UBC, PSD4, PAX8, NCOR2, SCARB1, IL1RN, BCL2L15, PTPN22, AP4B1, RSBN1, DCLRE1B, HIPK1, PHTF1, CDCA2, EBF2,
ITGB8, KDM2A, RHOD, MBNL1, GRK2, TRIM26, TRIM40, TRIM10, TRIM15, TRIM31, HDAC9, TWIST1, TFAP4, CORO7, GLIS2, PAM16, RMDN3, DPP6, CTSW, AP5B1, SNX32, MUS81, EFEMP2, CCDC85B, CFL1,
FOSL1, OVOL1, FIBP, ZPBP, IKZF1, COMP, KLHL26, CRTC1, TMEM59L, CRLF1, SAPCD1, AIF1, NCR3, TNF, BAG6, LST1, NFKBIL1, LTB, LTA, PRRC2A, GIPC2, PIGU, MAP1LC3A, PPP1R3A, CNTNAP2,
SMIM30, CFTR, MRPL18, PNLDC1, ACAT2, ZSCAN23, TCP1, WTAP, UBAP2, NIPAL3, GRHL3, STPG1, MAD1L1, MRM2, MRPS22, PRR23C, SLC29A4, WIPI2, FUBP1, DNAJB4, NEXN, CTRB1, CFDP1, CTRB2, BCAR1,
ZFP1, ART4, C12orf60, SMCO3, GUCY2C, WBP11, H2AJ, CDK6, PXMP4, ZNF341, NECAB3, E2F1, PIK3R3, MAST2, KIFC3, KATNB1, RMDN2, CYP1B1, CCR6, RSPH9, MRPS18A, POLR1C, WDR87, ABI3, B4GALNT2,
GNGT2, SMAD6, ETV3L, ETV3, NOTCH1, DNLZ, SNAPC4, CARD9, INPP5E, SEC16A, PMPCA, ENTR1, SUPT4H1, HSF5, RNF43, TSPOAP1, NOBOX, TPK1, ARHGEF5, OR2A1, SMIM22, ZNF217, TSHZ2, ROGDI, GLYR1,
SEPTIN12, TSR1, PSMG2, PTPN2, SMG6, SRR, SGSM2, ABCB1, SLC25A40, RUNDC3B, GATAD2A, NDUFA13, TSSK6, ANKRD50, MAML3, RNLS, SCOC, LIPJ, UBE2R2, LAMC2, LAMC1, ILRUN, NTPCR, MAP3K21, PCNX2,
MYH7B, TRPC4AP, SLC39A13, RAPSN, PSMC3, MYBPC3, CELF1, MADD, SPI1, AAGAB, SMAD3, IQCH, LRRFIP1, POT1, GPR37, ZDHHC11B, CEP72, TPPP, PRPF18, FRMD4A, GGT7, MPHOSPH6, HSD17B2, GMDS, RHOU,
SLC45A3, MKLN1, FOXC1, ZSCAN16, ZKSCAN8, HLA-C, ZNF165, PROCR, MMP24OS, JDP2, BATF, GSS, ABHD12, STAT4, STAT1, TRAIP, IP6K1, CDHR4, AMIGO3, GMPPB, UBA7, CAMKV, INKA1, FAM227B, EIF3E,
TAFA5, HLA-A, MTAP, ITGB1BP2, ZKSCAN4, ZSCAN26, PGBD1, NKAPL, DIPK1A, H1-5, H2BC15, H4C13, H3C12, H3C11, H2AC16, H4C12, H4C11, APP-DT, SAMD3, TMEM244, L3MBTL3, MIPOL1, MMP24, EIF6, SMC2,
BPIFB3, BPIFB2, BPIFB6, BPIFB4, SUN5, BPIFA2, MAU2, SUGP1, CHRNA2, EPHX2, PTK2B, EPB41L4A, GRIK1, CLDN17, HLA-G, TPD52L2, GRIN3B, STK11, TMEM259, ABCA7, CNN2, SBNO2, ABHD16B, DNAJC5, POLR2E,
GPX4, ARHGAP45, PTRH1, ETS2, NCEH1, ECT2, STXBP1, SYT12, NIBAN2, CFAP157, CUX2, ATXN2, SH2B3, PHETA1, DAB2, ARHGEF28, NCR2, C9, DDX39A, DNAJB1, PKN1, PTGER1, ADGRE5, TECR, GIPC1,
ADCY1, HMGCS1, RFX7, NIM1K, ZBTB35, C11orf68, DRAP1, SART1, SRL, TSGA10IP, TEX9, GPX5, GPX6, PITPNB, SPEN, ZBTB17, TMEM17, DTWD1, PARPBP, PMCH, SH3GL2, ADAMTSL1, NUP37, WASHC3, BTN2A2,
BTN3A2, CTSH, RASGRF1, CDK14, ZBTB7C, SMAD2, CHMP4C, HDDC3, PEBP4, MAN2A2, TNFRSF10C, TNFRSF10B, FES, PRC1, SNX16, AMELX, SLC10A5, ZFAND1, UNC45A, RCCD1, IMPA1, RHOBTB2, FURIN, VPS33B, FGF7,
ETAA1, FAF1, MYC, PDSS2, SLK, SOBP, ADAM21, COX16, SYNJ2BP, SH3PXD2A, STN1, DMRTA2, BAZ1A, CDYL2, POLI, MBD2, STARD6, DYNLRB2, ZNF391, ZNF184, GNAI1, SRP14, BMF, EIF2AK4, CLU,
SCARA3, MCL1, ADAMTSL4, CEP250, C20orf173, C18orf54, SLC25A13, GDF5, RSL1D1, GSPT1, SNX29, TNFRSF17, KRT3, HNF4G, TBC1D22B, TMEM217, TNFSF10, GHSR, MTMR4, PIM1, SNX13, MSRA, AQP9, SYCN, ALDH1A2,
NCCRP1, GMFG, CTTNBP2, LRFN1, PAK4, POLR2M, IFNL1, IFNL2, IFNL3, DEFB118, DEFB119, DEFB123, REM1, DEFB124, DEFB121, LCORL, SLC38A6, TARS2, ECM1, CDC50B, RPRD2, PRKCH, MORN5, TTLL11, LHX6,
MRRF, NDUFA8, RBM18, BARX1, PTPDC1, CHMP4A, ADCY4, NEDD8, RABGGTA, REC8, TM9SF1, IPO4, FITM1, TGM1, DCAF11, LTB4R, DHRS1, EMC9, RNF31, GMPR2, NOP9, TSSK4, MDP1, TINF2, IRF9,
CIDEB, PSME2, PSME1, LTB4R2, AK5, ZNF365, HLCS, SIM2, CLDN14, TRMT112, PPP1R14B, KCNK4, CCDC88B, PRDX5, RPS6KA4, ESRRA, BAD, PLCB3, GPR137, FKBP2, CATSPERZ, RARB, CD226, SOCS6, GPSM1,
RTTN, QTMAN, ZEB2, HFE, SH3RF1, H2BC7, NEK1, H1-6, H1-4, H1-2, H2BC5, H2AC6, H2AC8, H2BC3, H2AC4, H2AC7, H3C4, H4C3, H4C4, H4C5, H3C6, H2BC8, H2BC4, B4GAT1-DT, ANKRD33,
NR4A1, ACVRL1, ACVR1B, KHDRBS2, XPO7, GFRA2, DOK2, CUX1, MYL10, UBAC2, GPR183, CBR1, CBR3, SETD4, DOP1B, MAGI2, PDS5B, ARHGEF37, CSNK1A1, ERC1, OR2B2, OR2B6, CNTN5, H2BC17, LINC02983,
KCNN3, EFCAB8, MAPRE1, DNMT3B, COMMD7, C20orf203, BLK, GATA4, PSMB7, LHX2, TOM1L2, YEATS2, NEK6, PARL, GID4, MYO16, KLHL24, SREBF1, ATPAF2, TRPS1, MAP6D1, DRC3, BHLHE41, PRSS16, BCL2L12,
NOSIP, RPS6KL1, TXN, RCN3, C9orf152, FCGRT, SCAF1, RPL13A, YLPM1, RRAS, FOXA1, TXNDC8, PRMT1, EIF2B2, CPNE4, RPS11, IRF3, PRRG2, FLT3LG, PGF, PRR12, DLST, PROX2, RASA1, CCNH,
AHR, HNRNPAB, PHYKPL, GMCL2, WNT2, ASZ1, RFX3, ZSCAN9, HORMAD2, SPPL3, C12orf43, BTN3A1, OASL, HNF1A, ZFP36L2, HLA-B, CD3D, CD3G, WAC, XXYLT1, SNX11, FGF19, EDEM2, CCND1, LTO1,
HLA-DOA, COL11A2, HLA-DPA1, HLA-DPB1, ADAR, KLF7, MAP3K1, SETD9, MIER3, CYP8B1, ACKR2, ADAM20, MED6, HIGD1A, MAP3K9, TTC9, ZNF662, KRABD1, SAMM50, SULT4A1, PNPLA3, PNPLA5, PARVB, COLEC10, MLLT10,
MAL2, CHD7, RAB2A, OR14J1, OR2H1, OR5V1, OR12D2, OR12D3, MAS1L, OR11A1, OR10C1, EPHA10, CDCA8, CDKAL1, RSPO1, DNALI1, GNL2, SNIP1, H2AC14, H2AC13, H2BC14, H2BC13, H3C10, PSMB9, PSMB8,
TAP1, TAP2, MRGPRG, MRPS6, HLA-DOB, SERPINA6, SERPINA9, MRGPRE, SLC5A3, PPP4R4, KCNE2, H2BC10, ZNF236, OSBPL5, SERPINA10, SERPINA11, SERPINA1, CARS1, H1-3, H2BC9, H4C7, H3C7, H3C8, H4C6, H4C8,
TLL1, CERS2, ANXA9, SETDB1, SAMD7, NPAT, ATM, UBE3A, P2RX2, LRCOL1, POLE, SDK1, GPA33, POU2F1, CHCHD5, NT5DC4, CKAP2L, POLR1B, SLC20A1, PON1, PPP1R9A, TBX5, ANP32B, WNT3, LRRC37A2,
ARL17A, NSF, NFYA, APOBEC2, OARD1, TSPO2, ELP2, RPRD1A, SLC39A6, NCMAP, MOCOS, RCAN3, SLC17A4, SLC17A1, HDGFL1, PRL, SCGN, CARMIL1, H2BC1, H2AC1, HIBADH, ALG1, SPRED2, EGR3, RPL37A,
BIN3, ACTR2, C16orf89, SMARCAL1, NAGPA, CYS1, GABPB2, CDC42SE1, BNIPL, C1orf56, MLLT11, MINDY1, PRUNE1, TAT, TDRD15, APOB, MARVELD3, ZNF19, PHLPP2, AP1G1, PPP1R13B, XRCC3, RAPGEF3, KLC1, ZFYVE21,
RNASEH2B, HDAC7, TDRD7, SLC48A1, TMEM106C, TSTD2, TMOD1, OR1S1, OR1S2, OR9I1, OR9Q2, OR9Q1, OR10Q1, FLT3, GPR65, GALC, CAPZA1, WNT2B, EIF3M, WT1, ST7L, FHOD1, KCTD19, AOAH, EEPD1,
TPPP3, TMEM208, LRRC36, SAR1B, IKZF2, ZDHHC1, ELMO3, PLEKHG4, E2F4, ANLN, SLC9A5, IGF1R, NAALADL2, ENTPD3, ZNF620, ZNF621, ZNF619, RPL14, ZFHX3, PHF20, NFS1, RBM39, ROMO1, RBM12, CPNE1,
SPAG4, SCUBE2, NRIP3, DENND5A, TMEM9B, RGS5, SYAP1, PWWP2A, NUF2, ADRA1B, TTC1, FABP6, REPS2, TXLNG, RBBP7, SLC9C1, BTLA, CD200, FKBP10, KLHL10, JUP, EIF1, ALK, P3H4, CLIP4,
GAST, NT5C3B, HAP1, INF2, ZBTB42, AKT1, SIVA1, CEP170B, ADSS1, MBIP, LAIR1, TSEN34, LILRB5, LILRB3, LILRB2, LILRA6, LILRA4, LILRA5, RPS9, BOD1, JARID2, DTNBP1, NINL, GINS1, EGFR,
CDC42EP3, IL20RB, NLRC5, NUP93, CETP, NCK1, HERPUD1, ANKRD16, SLC35G2, SLC12A3, FBH1, FSHR, PFKM, ZNF827, COL2A1, SENP1, RAB11FIP4, MSRB3, MYO15A, SLC52A3, LLGL1, FAM110A, DRG2, FLII, ANGPT4,
SCRT2, ALKBH5, SOX4, MICB, IRS2, THNSL2, NCK2, UXS1, ECRG4, LTA4H, AMDHD1, CCDC38, ATP11A, MCF2L, SNRPF, HAL, TBC1D9, PRSS37, OR9A4, CLEC5A, TAS2R5, TAS2R38, MGAM, MCCD1, DDX39B,
ATP6V1G2, EFHD1, EIF4E2, GIGYF2, CDCA7, IL17F, IL17A, MCM3, DMRT1, BCL2L1, KANK1, TPX2, PPARGC1B, PDE6A, COX4I2, EVI2A, EVI2B, OMG, RPS6KA2, NF1, TLE4, LAMA3, RIBC2, SIRAL2, SMC1B,
KIAA0930, UPK3A, BTN2A1, BTN1A1, BTN3A3, HMGB4, ACSF3, ZSCAN20, CSMD2, HUS1B, ABCG1, UBASH3A, TFF1, TFF2, TFF3, TMPRSS3, GCNT3, GTF2A2, BNIP2, STK39, SLC22A31, CDH15, ANKS1A, MECOM, ATF7IP,
TAF11, DAG1, DLC1, MOB2, C6orf136, CDYL, MRPS18B, NRM, DHX16, RPP40, TUBB, ATAT1, FLOT1, KRTAP5-1, ABCF1, PPP1R10, PPP1R18, GNL1, ADAMTS9, LYRM4, BRSK2, PRR3, DUSP8, MDC1, PYGO1,
AUTS2, TOMM7, PRTG, NEDD4, GALNT17, DCUN1D1, ATP11B, ZNF322, RPA1, SMYD4, RTN4RL1, DCBLD2, ST3GAL6, IFI35, AARSD1, RND2, NCAPG, PTGES3L-AARSD1, DCAF16, BRCA1, FAM184B, PTGES3L, RUNDC1, VAT1, RPL27,
MMAB, KCTD10, UBE3B, MVK, PCSK6, LRRK1, CHSY1, BECN2, GPR18, TBC1D5, SNRPA1, EXO1, WDR64, SATB1, SELENOS, BCL2, KDSR, IGFBP3, IGFBP1, VPS4B, SIAH2, ERICH6, UBE2E2, NOTCH4, SIGLEC15,
AGER, ATF6B, EPG5, SNED1, SLC14A1, AGPAT1, PSTPIP2, PBX2, RNF5, PPT2, EGFL8, PRRT1, GPSM3, FKBPL, KLHL7, GPNMB, IGF2BP3, MALSU1, NUP42, SMR3A, FDCSP, ODAM, MAST4, PRR27, CABS1,
CSN3, TNFRSF19, MIPEP, SLC17A3, ABT1, PPP2R1B, ALG9, MPO, SIK2, INSYN2B, SSR2, UBQLN4, LMNA, RAB25, TACC1, PMF1, SLC25A44, MEX3A, LAMTOR2, SEMA4A, PLEKHA2, PLEKHH2, CHRM2, FBLIM1, UQCRHL,
SSBP3, ZNF479, TCF21, OXER1, MTA3, HAAO, SMIM21, TSHZ1, ROCK2, CACNA2D1, ADM5, TSKS, TCF4, HMGN4, CPT1C, HGF, SEMA6D, ZSCAN5A, ZNF583, ZNF582, E2F6, GREB1, ZSCAN5C, SPICP3, QSER1,
IRX3, TCP11L1, PRRG4, DEPDC7, ETNK2, REN, SOX13, MYCN, FOXO4, IL2RG, CXorf65, PTPRZ1, AASS, RPP21, ATE1, TRIM39, SMKR1, STRIP2, NRF1, ANP32A, IGFBP2, IGFBP5, CORO2B, SPESP1, SLC17A8,
SNTA1, CBFA2T2, NR1H4, CDK5RAP1, SCYL2, KCTD14, RSF1, AAMDC, INTS4, NDUFC2-KCTD14, ZNF143, SWAP70, WEE1, MEIS1, GPC5, ZNF462, GRB10, COBL, DDC, NSD1, ZNF346, FGFR4, RBM23, OXA1L, SLC7A7,
MMP14, REM2, MRPL52, PRMT5, LRP10, OGFRL1, IL25, BCL2L2, NMRAL1, DCLK1, CMTM5, PPP1R3E, UCHL3, PABPN1, EFS, DNAJA3, LMO7, NBEA, BCL2L2-PABPN1, SLC22A17, TANC2, RNF212B, VASN, MYH6, MYH7,
NFIB, ACTR3B, COL17A1, PPP2R2A, ITGA2B, FAM135A, TMEM204, RPL5, BANK1, FZD2, MAPK8IP3, GRN, EVI5, SLC39A8, SLC35G5, SMAP1, SDHAF4, IFT140, MTMR9, GPATCH8, FAM171A2, XKR6, JPT2, CRAMP1, RRH,
PRLHR, LRIT3, EGF, ZNF92, CRISPLD2, KIAA0513, ZDHHC7, MTF2, FAM120A, FAM120AOS, WNK2, SEC61A1, CNRIP1, FANCL, PNO1, TRIM59, CLIC6, KPNA4, FCN3, SYTL1, TMEM222, ANKH, CD164L2, VRK2, WASF2,
WDTC1, PPP3R1, GPR3, MAP3K6, KBTBD12, MGLL, RCAN1, DNAJC1, SEMA3C, TRIM27, ZNF311, COX18, ANKRD17, OR2W1, PPIA, PURB, MYO1G, H2AZ2, SFTA2, ITPK1, MUC21, CHGA, MUCL3, GRM8, GTPBP2,
SOX14, MAD2L1BP, TBX3, CWC22, ESRP1, PUM1, SDC3, DPY19L4, CCDC54, BBX, ITPKC, XTBD1, RNASEH2C, KAT5, SAMD4B, HSPB7, CLCNKA, CLCNKB, CLDN23, FAM131C, SRARP, C1orf185, LSM5, AVL9, PDE1C,
CDKN2C, DDX10, OCM2, KRT82, TRAM1, LACTB2, RIN1, KLC2, SLC29A2, CD248, B4GAT1, NPAS4, YIF1A, PACS1, TMEM151A, RAB1B, TMEM229A, BRMS1, CNIH2, SEMA3D, GCLC, PAGE4, PAGE1, CADPS2, FEZF1,
TM9SF2, AHCY, ASIP, ENTPD6, PYGB, POM121L2, ADGRL2, DVL3, ABCC5, EIF2B5, HTR3D, HTR3E, HTR3C, NSUN3, CEP350, TOR1AIP2, TOR1AIP1, SOWAHB, SEPTIN11, WDR91, AGBL3, TMEM140, STRA8, CYREN, SLC17A2,
TRIM38, H1-1, H3C1, H4C1, H4C2, APELA, GPAM, SLC30A1, TRIM60, TRIM61, TMEM192, RD3, MEAF6, WNK3, TSR2, FGD1, CRY1, VWC2, SEC11C, GRP, CPLX4, RAX, AQP7, AQP3, NFX1,
NOL6, TSPYL5, SAMD5, SASH1, STMN4, RIF1, ERF, GSK3A, NEB, CIC, TNFAIP6, DEDD2, POU2F2, ZNF526, GAP43, ZNF429, DCAF12, ZNF100, RAET1L, ULBP2, ULBP3, ULBP1, TSEN15, PRR20G, SH3PXD2B,
HMGA2, BARX2, H2BC12, H4C9, H2BC11, H2AC11, H2AC12, SERPINA3, SERPINA4, SERPINA5, CELF2, PAPOLG, KCNA2, KCNA3, DCAF12L2, MGAT5, PIK3R1, NCKAP5, ATP8B4, ANKRD60, ACVR2A, TYRP1, ZNF532, SP3, OLA1

Set: Carcinoma
A type of malignant cancer that arises from epithelial cells tending to infiltrate the surrounding tissues and give rise to metastases. (Experimental Factor Ontology, EFO_0000313)
